childhood pilocytic astrocytoma
Homo sapiens, Rat Genome Database disease ontology annotations

A pilocytic astrocytoma that occurs during childhood.

Identifier: DOID:6812
Synonyms: pediatric pilocytic astrocytoma
Parent terms: is a pilocytic astrocytoma
Evidence codes: IEP expression pattern

Genes annotated directly (1):
- MAPK1 (mitogen-activated protein kinase 1): IEP PMID:21466243
